Gene set: INFLAMMATORY SKIN DISEASE
Species: Homo sapiens
Database: Enrichr library GWAS Catalog 2025
Set type: genes mapped to variants associated with a trait
Resource: https://www.ebi.ac.uk/gwas

Genes (64):
ABHD5 ACO1 ADAM19 ANO3 ANXA6 BLTP1 BTD CHST8 CS CSMD1 EBF1 ELMO1 ELOA EMSY ERAP1 EXOC2 FAP FDX2 GRM4 ICAM5 IFIH1 IFNLR1 IL23R KCNH7 KPNA3
LARS2 LCE1E LCE3A LCE3E LCE5A LRRC43 MFN2 MGMT MYT1L NFKBIA NOS2 PDE4A POLI PRKRA PRR5L PTPRN2 QTRT1 R3HCC1L RAD50 RAP1GAP2 RASIP1 REV3L RIGI RNF114 RPS26
SLC45A1 SLIT3 SMARCA4 SPRR1B SPRR3 STAT2 TBL1XR1 TGM3 TMEM158 TNFAIP3 TNIP1 TRAF3IP2 UBLCP1 ZGLP1
